Phenotype: hypothalamus hyperplasia
Species: Mus musculus
Database: Mouse Genome Informatics, Mammalian Phenotype annotations of single-gene genotypes
Description: increase in the number of normal cells in normal arrangement in the hypothalamus, typically resulting in increased size
Identifier: MP:0000839
Synonyms: hyperplastic hypothalamus
Parent terms: is a abnormal hypothalamus morphology

Genes whose perturbation gives this phenotype (2):
- Cul3 (cullin 3): Cul3<em1Limi>/Cul3<+> PMID:33727673
- Apaf1 (apoptotic peptidase activating factor 1): Apaf1<tm1Mak>/Apaf1<tm1Mak> PMID:9753321; Apaf1<Gt(IRESBetageo)XIX18Pgr>/Apaf1<Gt(IRESBetageo)XIX18Pgr> PMID:9753320
